Factor: CTCFL (CCCTC-binding factor like) (part 2 of 7)
Species: Homo sapiens
Database: GTRD 20.06
Method: at least one ChIP-seq meta-cluster of the factor in the promoter, -1000 to +100 bp from the transcription start site

Bound genes, continued:
CA13, CA2, CA4, CA5BP1, CA7, CA8, CAAP1, CAB39, CAB39L, CABCOCO1, CABIN1, CABLES1, CABLES2, CABP1, CABP1-DT, CABP2, CABP7-DT, CABYR, CACFD1, CACHD1, CACNA1A, CACNA1B, CACNA1D, CACNA1E, CACNA1F,
CACNA1G, CACNA1G-AS1, CACNA1H, CACNA2D1, CACNA2D2, CACNA2D3, CACNA2D4, CACNB1, CACNB2, CACNB3, CACNB4, CACNG2, CACNG4, CACNG7, CACNG8, CACTIN, CACTIN-AS1, CACUL1, CACYBP, CAD, CADM1, CADM2, CADM3, CADM4, CADPS2,
CAGE1, CALB2, CALCA, CALCB, CALCOCO1, CALCOCO2, CALD1, CALHM2, CALHM5, CALHM6, CALM1, CALM2, CALM3, CALR, CALR3, CALU, CAMK1, CAMK1D, CAMK2A, CAMK2B, CAMK2D, CAMK2G, CAMK2N1, CAMK2N2, CAMK4,
CAMKK1, CAMKK2, CAMKMT, CAMKV, CAMLG, CAMSAP1, CAMSAP2, CAMSAP3, CAMTA1, CAMTA2, CAND1, CAND2, CANT1, CANX, CAP1, CAP1P2, CAP2, CAPG, CAPN1, CAPN1-AS1, CAPN12, CAPN13, CAPN14, CAPN15, CAPN2,
CAPN5, CAPN7, CAPNS1, CAPRIN1, CAPRIN2, CAPS2, CAPZA1, CAPZA2, CAPZB, CARD10, CARD11, CARD19, CARD8, CARD8-AS1, CARD9, CARF, CARHSP1, CARHSP1-DT, CARM1, CARMIL1, CARMIL2, CARMIL3, CARNMT1, CARS1, CARS2,
CASC11, CASC18, CASC2, CASC3, CASD1, CASK, CASKIN1, CASKIN2, CASP10, CASP2, CASP3, CASP4, CASP6, CASP7, CASP8, CASP9, CASR, CAST, CASTOR1, CASTOR2, CASTOR3P, CASZ1, CAT, CATIP, CATIP-AS1,
CATSPER2P1, CATSPER2P2, CATSPER4, CATSPERD, CATSPERE, CATSPERG, CATSPERQ, CATSPERT, CAV1, CAV2, CAV2-DT, CAVIN3, CBARP, CBFA2T2, CBFA2T3, CBFB, CBL, CBLC, CBLL1, CBLL1-AS1, CBLN1, CBLN2, CBLN3, CBR1, CBR3-AS1,
CBR4, CBX1, CBX2, CBX3, CBX3P2, CBX4, CBX5, CBX6, CBX7, CBX8, CBY1, CC2D1A, CC2D1B, CC2D2A, CC2D2B, CCAR2, CCBE1, CCDC102A, CCDC102B, CCDC106, CCDC107, CCDC110, CCDC112, CCDC116, CCDC117,
CCDC12, CCDC121, CCDC122, CCDC124, CCDC125, CCDC126, CCDC127, CCDC13, CCDC134, CCDC136, CCDC137, CCDC138, CCDC14, CCDC142, CCDC144A, CCDC144CP, CCDC146, CCDC148, CCDC149, CCDC150, CCDC157, CCDC159, CCDC160, CCDC162P, CCDC163,
CCDC166, CCDC169, CCDC169-SOHLH2, CCDC17, CCDC170, CCDC171, CCDC174, CCDC175, CCDC177, CCDC178, CCDC179, CCDC18, CCDC180, CCDC183, CCDC183-AS1, CCDC184, CCDC186, CCDC190, CCDC191, CCDC192, CCDC194, CCDC196, CCDC22, CCDC24, CCDC25,
CCDC28B, CCDC3, CCDC34, CCDC38, CCDC39-AS1, CCDC40, CCDC42, CCDC43, CCDC47, CCDC51, CCDC57, CCDC59, CCDC6, CCDC62, CCDC66, CCDC68, CCDC69, CCDC7, CCDC71, CCDC71L, CCDC74B, CCDC77, CCDC78, CCDC8, CCDC82,
CCDC83, CCDC85A, CCDC85C, CCDC86, CCDC86P2, CCDC87, CCDC88A, CCDC88B, CCDC88C, CCDC88C-DT, CCDC9, CCDC90B, CCDC91, CCDC92, CCDC92B, CCDC93, CCDC97, CCDC9B, CCER1, CCER2, CCHCR1, CCKBR, CCL27, CCL3-AS1, CCL8,
CCM2, CCM2L, CCN1, CCN3, CCN5, CCNA1, CCNA2, CCNB1, CCNB2, CCNB3, CCNC, CCND1, CCND2, CCND3, CCNDBP1, CCNE1, CCNE2, CCNF, CCNG1, CCNG2, CCNH, CCNI, CCNI2, CCNJ, CCNJL,
CCNK, CCNL1, CCNL2, CCNO, CCNO-DT, CCNP, CCNQ, CCNT1, CCNT2, CCNY, CCNYL1, CCNYL2, CCPG1, CCR10, CCR7, CCS, CCSAP, CCSER1, CCSER2, CCT2, CCT3, CCT4, CCT5, CCT6A, CCT6B,
CCT6P1, CCT7, CCT8, CCZ1, CCZ1B, CCZ1P1, CD101-AS1, CD109, CD109-AS1, CD151, CD164, CD164L2, CD200, CD22, CD24, CD247, CD27-AS1, CD274, CD276, CD2AP, CD2BP2, CD300LG, CD302, CD320, CD44,
CD44-DT, CD46, CD46P1, CD47, CD55, CD58, CD59, CD6, CD63, CD63-AS1, CD68, CD70, CD72, CD80, CD81, CD81-AS1, CD82, CD83, CD8A, CD9, CD99, CD99L2, CD99P1, CDADC1, CDAN1,
CDC123, CDC14A, CDC14B, CDC16, CDC20, CDC20-DT, CDC20B, CDC25A, CDC25B, CDC25C, CDC26, CDC27, CDC34, CDC37, CDC37L1, CDC37L1-DT, CDC40, CDC42, CDC42BPA, CDC42BPB, CDC42BPG, CDC42EP1, CDC42EP2, CDC42EP3, CDC42EP4,
CDC42SE1, CDC42SE2, CDC45, CDC50A, CDC73, CDCA2, CDCA3, CDCA4, CDCA5, CDCA7, CDCA7L, CDCA8, CDCP1, CDH11, CDH12, CDH13-AS2, CDH15, CDH18, CDH18-AS1, CDH2, CDH20, CDH22, CDH23, CDH24, CDH26,
CDH3, CDH7, CDH8, CDHR1, CDHR2, CDHR3, CDIN1, CDIP1, CDIPT, CDIPTOSP, CDK1, CDK10, CDK11A, CDK11B, CDK12, CDK13, CDK14, CDK15, CDK16, CDK17, CDK18, CDK19, CDK20, CDK2AP1, CDK2AP2,
CDK3, CDK4, CDK5, CDK5R1, CDK5R2, CDK5RAP1, CDK5RAP2, CDK5RAP3, CDK6, CDK6-AS1, CDK7, CDK8, CDK9, CDKAL1, CDKL1, CDKL3, CDKL4, CDKL5, CDKN1A, CDKN1B, CDKN1C, CDKN2A, CDKN2AIP, CDKN2B, CDKN2B-AS1,
CDKN2C, CDKN2D, CDKN3, CDNF, CDON, CDPF1, CDR2, CDR2-DT, CDR2L, CDRT15P3, CDS1, CDS2, CDT1, CDV3, CDX2, CDYL, CDYL-AS1, CDYL2, CEACAM1, CEACAM16-AS1, CEACAM19, CEACAM21, CEACAM7, CEACAM8, CEBPA,
CEBPA-DT, CEBPB, CEBPB-AS1, CEBPD, CEBPG, CEBPZ, CECR2, CELA3B, CELF1, CELF2, CELF3, CELF4, CELF5, CELF6, CELSR1, CELSR2, CELSR3, CEMIP, CEMIP2, CEMP1, CENATAC, CEND1, CENPA, CENPB, CENPBD1P,
CENPE, CENPF, CENPH, CENPI, CENPK, CENPL, CENPM, CENPN, CENPO, CENPP, CENPQ, CENPS, CENPS-CORT, CENPT, CENPU, CENPV, CENPW, CENPX, CEP104, CEP112, CEP120, CEP128, CEP131, CEP135, CEP152,
CEP162, CEP164, CEP170, CEP170B, CEP19, CEP192P1, CEP20, CEP250, CEP290, CEP295, CEP350, CEP41, CEP43, CEP55, CEP57, CEP57L1, CEP63, CEP68, CEP70, CEP76, CEP78, CEP83, CEP83-DT, CEP85, CEP85L,
CEP95, CEPT1, CERCAM, CERK, CERKL, CEROX1, CERS1, CERS2, CERS3, CERS4, CERS5, CERS6, CERT1, CES2, CES3, CES4A, CES5A, CETN1, CETN2, CETN3-AS1, CFAP100, CFAP119, CFAP157, CFAP184, CFAP206,
CFAP20DC, CFAP210, CFAP221, CFAP251, CFAP263, CFAP276, CFAP298, CFAP298-TCP10L, CFAP36, CFAP410, CFAP418, CFAP43, CFAP46, CFAP52, CFAP53, CFAP54, CFAP58, CFAP58-DT, CFAP61, CFAP65, CFAP65-AS1, CFAP68, CFAP69, CFAP69P1, CFAP73,
CFAP74, CFAP77, CFAP90, CFAP96, CFAP97, CFAP99, CFDP1, CFL1, CFL1P1, CFL2, CFLAR, CFLAR-AS1, CGB1, CGB2, CGB7, CGGBP1, CGN, CGNL1, CGREF1, CGRRF1, CH25H, CHAC1, CHAC2, CHADL, CHAF1A,
CHAF1B, CHAMP1, CHAT, CHCHD1, CHCHD10, CHCHD2, CHCHD3, CHCHD4, CHCHD5, CHCHD6, CHCHD7, CHCT1, CHD1, CHD1L, CHD2, CHD3, CHD4, CHD5, CHD6, CHD7, CHD8, CHD9, CHDH, CHEK1, CHEK2,
CHERP, CHFR, CHGA, CHGB, CHIC2, CHID1, CHIT1, CHKA, CHKB, CHKB-CPT1B, CHKB-DT, CHL1, CHLSN, CHM, CHML, CHMP1A, CHMP1B, CHMP1B2P, CHMP2A, CHMP2B, CHMP3, CHMP4A, CHMP4B, CHMP4C, CHMP5,
CHMP6, CHMP7, CHN1, CHN2, CHODL, CHP1, CHPF, CHPF2, CHPT1, CHRAC1, CHRD, CHRDL1, CHRDL2, CHRM1-AS1, CHRM2, CHRM3, CHRNA3, CHRNA4, CHRNA5, CHRNA6, CHRNA7, CHRNB1, CHRNB4, CHRNE, CHROMR,
CHST1, CHST10, CHST11, CHST12, CHST13, CHST14, CHST15, CHST2, CHST3, CHST6, CHST7, CHST8, CHST9, CHSY1, CHSY3, CHTF18, CHTF8, CHURC1-FNTB, CIAO1, CIAO2A, CIAO2B, CIAO3, CIAPIN1, CIART, CIB2,
CIB4, CIBAR1, CIBAR1-DT, CIBAR2, CIC, CIDEA, CIDEB, CIDECP1, CILK1, CILP, CILP2, CIMAP1B, CIMAP2, CIMIP2C, CIMIP5, CIMIP6, CINP, CIP2A, CIPC, CIRBP, CIRSR, CISD2, CISD3, CISH, CISTR,
CIT, CITED1, CITED2, CITED4, CIZ1, CKAP2, CKAP2-DT, CKAP2L, CKAP4, CKAP5, CKB, CKLF, CKLF-CMTM1, CKM, CKMT2-AS1, CKS2, CLASP1, CLASP2, CLASRP, CLBA1, CLCC1, CLCF1, CLCN2, CLCN3, CLCN4,
CLCN5, CLCN6, CLCN7, CLDN1, CLDN10, CLDN11, CLDN12, CLDN14, CLDN14-AS1, CLDN16, CLDN23, CLDN3, CLDN4, CLDN5, CLDN6, CLDN7, CLDND1, CLDND2, CLEC12B, CLEC16A, CLEC1A, CLEC2L, CLEC4OP, CLGN, CLHC1,
CLIC1, CLIC3, CLIC4, CLIC5, CLINT1, CLIP1, CLIP2, CLIP3, CLIP4, CLK1, CLK2, CLK3, CLK4, CLMB, CLMN, CLN3, CLN5, CLN6, CLN8, CLN8-AS1, CLNS1A, CLOCK, CLP1, CLPB, CLPP,
CLPSL1, CLPSL2, CLPTM1, CLPTM1L, CLPX, CLSPN, CLSTN1, CLSTN2, CLSTN3, CLTA, CLTB, CLTC, CLTCL1, CLU, CLUH, CLUHP3, CLUL1, CLVS1, CLXN, CLYBL, CMAHP, CMAS, CMBL, CMC2, CMC4,
CMIP, CMPK1, CMPK2, CMTM3, CMTM4, CMTM6, CMTM8, CMTR1, CMTR2, CNBD2, CNBP, CNDP1, CNDP2, CNEP1R1, CNGA1, CNGA4, CNGB1, CNIH1, CNIH2, CNIH3, CNIH3-AS2, CNKSR1, CNKSR2, CNKSR3, CNMD,
CNN1, CNN2, CNN3, CNNM2, CNNM3, CNNM4, CNOT1, CNOT10, CNOT11, CNOT12, CNOT2, CNOT3, CNOT4, CNOT6, CNOT6L, CNOT7, CNOT8, CNOT9, CNP, CNPPD1, CNPY1, CNPY2, CNPY3, CNPY4, CNR1,
CNRIP1, CNST, CNTD1, CNTFR, CNTLN, CNTN1, CNTN2, CNTN4, CNTN5, CNTNAP1, CNTNAP2, CNTNAP3B, CNTNAP5, CNTNAP5-DT, CNTRL, CNTROB, COA1, COA3, COA4, COA5, COA6, COA6-AS1, COA7, COA8, COASY,
COBL, COBLL1, COCH, COG1, COG2, COG3, COG5, COG6, COG7, COG8, COIL, COL11A2, COL12A1, COL13A1, COL14A1, COL16A1, COL17A1, COL18A1, COL19A1, COL1A1, COL20A1, COL21A1, COL22A1, COL23A1, COL25A1,
COL25A1-DT, COL26A1, COL27A1, COL2A1, COL4A3, COL4A4, COL5A1, COL5A3, COL6A1, COL6A2, COL6A4P1, COL7A1, COL8A2, COL9A2, COL9A3, COLCA1, COLEC11, COLGALT1, COMMD1, COMMD10, COMMD2, COMMD3, COMMD3-BMI1, COMMD4, COMMD5,
COMMD6, COMMD7, COMMD8, COMMD9, COMP, COMT, COMTD1, COP1, COPA, COPB2, COPB2-DT, COPE, COPG1, COPG2, COPRS, COPS2, COPS3, COPS4, COPS5, COPS6, COPS7A, COPS7B, COPS8, COPS8-DT, COPS9,
COPZ1, COPZ2, COQ10A, COQ10B, COQ2, COQ3, COQ4, COQ5, COQ6, COQ7, COQ7-DT, COQ8A, COQ8B, COQ9, CORIN, CORO1A, CORO1B, CORO1C, CORO2A, CORO2B, CORO6, CORO7, CORO7-PAM16, COSMOC, COTL1,
COX10, COX10-DT, COX11, COX14, COX15, COX16, COX17, COX19, COX20, COX4I1, COX4I2, COX5A, COX5B, COX6A1, COX6A2, COX6B1, COX6B1P7, COX6B2, COX6C, COX6CP5, COX6CP7, COX7A2, COX7A2L, COX7C, COX8C,
COXFA4, COXFA4L2, COXFA4L3, CPAMD8, CPAP, CPB2-AS1, CPD, CPE, CPEB1, CPEB1-AS1, CPEB2, CPEB2-DT, CPEB3, CPEB4, CPED1, CPLANE2, CPLX1, CPLX2, CPM, CPNE1, CPNE2, CPNE4, CPNE5, CPNE7, CPNE8,
CPOX, CPPED1, CPQ, CPSF1, CPSF2, CPSF3, CPSF4, CPSF6, CPSF7, CPT1A, CPT1B, CPT1C, CPT2, CPTP, CPVL, CPXM1, CPZ, CR1, CR1L, CR2, CR382287.2, CRABP1, CRABP2, CRACD, CRACDL,
CRACR2A, CRACR2B, CRADD-AS1, CRAMP1, CRAT, CRB2, CRB3, CRBN, CRCP, CREB1, CREB3, CREB3L1, CREB3L2, CREB3L2-AS1, CREB3L4, CREB5, CREBBP, CREBL2, CREBRF, CREBZF, CREG1, CREG2, CRELD1, CRELD2, CREM,
CRHR1, CRHR2, CRIM1, CRIM1-DT, CRIP1, CRIP2, CRIP3, CRIPT, CRISPLD1, CRISPLD2, CRK, CRKL, CRLF1, CRLF3, CRLS1, CRMP1, CRNKL1, CROCC, CROCCP2, CROCCP3, CROT, CRPPA, CRTAM, CRTAP, CRTC1,
CRTC2, CRTC3, CRTC3-AS1, CRY1, CRY2, CRYBA2, CRYBB2, CRYBB2P1, CRYBG1, CRYBG3, CRYGN, CRYGS, CRYL1, CRYM, CRYZ, CRYZL1, CRYZL2P, CRYZL2P-SEC16B, CS, CSAD, CSDE1, CSF1, CSF2, CSGALNACT1, CSGALNACT2,
CSGALNACT2-DT, CSH2, CSHL1, CSK, CSKMT, CSMD1, CSMD2, CSMD3, CSNK1A1, CSNK1A1P1, CSNK1D, CSNK1E, CSNK1G1, CSNK1G2, CSNK1G2-AS1, CSNK1G3, CSNK2A1, CSNK2A2, CSNK2B, CSPG4, CSPG5, CSPP1, CSRNP1, CSRNP2, CSRP1,
CSRP1-AS1, CSRP2, CST3, CST9, CSTB, CSTF1, CSTF2, CSTF3, CSTF3-DT, CT45A1, CT45A10, CT55, CT62, CT66, CT70, CT75, CTBP1, CTBP1-AS, CTBP1-DT, CTBP2, CTBS, CTC1, CTCF, CTCFL, CTDNEP1,
CTDP1, CTDP1-DT, CTDSP1, CTDSP2, CTDSPL, CTDSPL2, CTH, CTHRC1, CTIF, CTNNA1, CTNNA1-AS1, CTNNA2, CTNNB1, CTNNBIP1, CTNNBL1, CTNND1, CTNND2, CTNS, CTPS1, CTPS2, CTR9, CTSA, CTSB, CTSC, CTSD,
CTSF, CTSH, CTSL, CTSO, CTSV, CTSZ, CTTN, CTTNBP2, CTTNBP2NL, CTU1, CTU2, CTXND1, CUEDC1, CUEDC2, CUL1, CUL2, CUL3, CUL4A, CUL4B, CUL5, CUL7, CUL9, CUTA, CUTC, CUX1,
CUX2, CWC15, CWC25, CWC27, CWF19L1, CWF19L2, CWH43, CX3CR1, CXADR, CXCL1, CXCL12, CXCL16, CXCL2, CXCL3, CXCL6, CXCL8, CXCR4, CXorf38, CXorf58, CXorf66, CXXC1, CXXC5, CXXC5-AS1, CYB561, CYB561A3,
CYB561D1, CYB561D2, CYB5A, CYB5B, CYB5D1, CYB5D2, CYB5R1, CYB5R2, CYB5R3, CYB5R5, CYBA, CYBC1, CYBRD1, CYC1, CYCS, CYFIP1, CYFIP2, CYGB, CYLD, CYP1A1, CYP1A2, CYP1B1, CYP1B1-AS1, CYP20A1, CYP24A1,
CYP26A1, CYP26B1, CYP27B1, CYP2A7, CYP2AB1P, CYP2E1, CYP2F1, CYP2R1, CYP2S1, CYP2T1P, CYP39A1, CYP46A1, CYP4A11, CYP4V2, CYP51A1, CYP51A1-AS1, CYP7B1, CYREN, CYRIA, CYRIB, CYSRT1, CYSTM1, CYTH1, CYTH2, CYTH3,
CYTIP, CYYR1, CZIB, CZIB-DT, D2HGDH, DAAM2, DAAM2-AS1, DAB1, DAB2, DAB2IP, DACH1, DACT1, DACT2, DACT3-AS1, DAD1, DAG1, DAGLA, DAGLB, DALRD3, DANCR, DAND5, DANT2, DAP, DAP-DT, DAP3,
DAPK1, DAPK2, DAPK3, DARS1-AS1, DARS2, DAXX, DAZAP1, DAZAP2, DAZL, DBF4, DBF4B, DBH, DBH-AS1, DBI, DBIL5P, DBN1, DBNDD1, DBNDD2, DBNL, DBP, DBR1, DBT, DBX2, DCAF1, DCAF11,
DCAF12, DCAF13, DCAF15, DCAF16, DCAF17, DCAF4, DCAF5, DCAF6, DCAF7, DCAF8, DCAF8-DT, DCAKD, DCBLD1, DCBLD2, DCDC1, DCDC2, DCDC2C, DCHS2, DCK, DCLK1, DCLK2, DCLK3, DCLRE1A, DCLRE1B, DCLRE1C,
DCP1A, DCP1B, DCP2, DCPH1, DCPS, DCTD, DCTN1, DCTN4, DCTN5, DCTPP1, DCUN1D1, DCUN1D2, DCUN1D3, DCUN1D4, DCUN1D5, DCXR, DCXR-DT, DDA1, DDAH1, DDAH2, DDB1, DDB2, DDHD1, DDHD1-DT, DDHD2,
DDI2, DDIAS, DDIT3, DDIT4, DDN, DDN-AS1, DDOST, DDR1, DDRGK1, DDX1, DDX10, DDX11, DDX11-AS1, DDX11L10, DDX11L17, DDX11L2, DDX11L5, DDX17, DDX18, DDX19A, DDX19A-DT, DDX19B, DDX21, DDX23, DDX25,
DDX27, DDX28, DDX31, DDX39A, DDX39B, DDX39B-AS1, DDX3P2, DDX3X, DDX41, DDX42, DDX43P3, DDX46, DDX47, DDX49, DDX5, DDX50, DDX51, DDX52, DDX54, DDX55, DDX56, DDX59, DDX59-AS1, DDX6, DDX60,
DDX60L, DEAF1, DECR1, DECR2, DEDD, DEDD2, DEF6, DEF8, DEFB109F, DEFB121, DEFB123, DEFB135, DEGS1, DEK, DELE1, DEMA1, DENND10, DENND11, DENND1A, DENND1B, DENND1C, DENND2A, DENND2B, DENND2C, DENND2D,
DENND3, DENND3-AS1, DENND4A, DENND4B, DENND4C, DENND5A, DENND5B, DENND5B-AS1, DENND6A, DENND6A-DT, DENND6B, DENR, DEPDC1, DEPDC1-AS1, DEPDC1B, DEPDC4, DEPDC5, DEPDC7, DEPTOR, DERA, DERL1, DERL2, DERL3, DES, DESI1,
DESI2, DET1, DEUP1, DEXI, DFFA, DFFB, DGAT1, DGAT2, DGAT2-DT, DGAT2L7P, DGCR2, DGCR5-1, DGCR6L, DGCR8, DGKA, DGKD, DGKE, DGKG, DGKH, DGKQ, DGKZ, DGLUCY, DGUOK, DGUOK-AS1, DHCR24,
DHCR7, DHCR7-DT, DHDDS, DHFR, DHFR2, DHH-AS1, DHODH, DHPS, DHRS1, DHRS11, DHRS12, DHRS13, DHRS3, DHRS4, DHRS4-AS1, DHRS4L1, DHRS4L2, DHRS7, DHTKD1, DHX15, DHX16, DHX29, DHX30, DHX32, DHX33,
DHX34, DHX35, DHX36, DHX37, DHX38, DHX40, DHX57, DHX58, DHX8, DHX9, DIABLO, DIAPH1, DIAPH1-AS1, DIAPH3, DICER1, DICER1-AS1, DIDO1, DIMT1, DIO3, DIO3OS, DIP2A, DIP2B, DIP2C, DIPK1A, DIPK1B,
DIPK2A, DIRAS1, DIRAS2, DIRC3, DIS3, DIS3L, DIS3L-AS1, DIS3L2, DISP2, DISP3, DIXDC1, DKFZP434A062, DKK1, DKKL1, DLAT, DLC1, DLD, DLEU2, DLG1, DLG1-AS1, DLG2, DLG3, DLG4, DLG5, DLGAP1,
DLGAP1-AS6, DLGAP3, DLGAP4, DLGAP4-AS1, DLK1, DLK2, DLL1, DLL3, DLL4, DLST, DLX1, DLX2, DLX2-DT, DLX3, DLX4, DLX6, DMAC2, DMAC2L, DMAP1, DMC1, DMD, DMGDH, DMKN, DMPK, DMRT2,
DMRT3, DMRTA2, DMRTB1, DMTF1, DMTF1-AS1, DMTN, DMWD, DMXL1, DMXL2, DNA2, DNAAF1, DNAAF10, DNAAF19, DNAAF3, DNAAF5, DNAAF8, DNAAF9, DNAH1, DNAH10, DNAH11, DNAH12, DNAH14, DNAH17, DNAH2, DNAH5-AS1,
DNAH7, DNAH8, DNAH9, DNAI1, DNAI4, DNAI7, DNAJA1, DNAJA2, DNAJA2-DT, DNAJA3, DNAJA4-DT, DNAJB1, DNAJB11, DNAJB12, DNAJB13, DNAJB14, DNAJB2, DNAJB4, DNAJB5, DNAJB5-DT, DNAJB6, DNAJB9, DNAJC1, DNAJC10, DNAJC11,
DNAJC13, DNAJC14, DNAJC17, DNAJC18, DNAJC19, DNAJC2, DNAJC21, DNAJC24, DNAJC25, DNAJC25-GNG10, DNAJC27, DNAJC27-AS1, DNAJC28, DNAJC3, DNAJC3-DT, DNAJC30, DNAJC4, DNAJC5, DNAJC6, DNAJC7, DNAJC8, DNAJC9-AS1, DNAL1, DNAL4, DNASE1,
DNASE1L2, DNASE1L3, DNASE2, DNER, DNLZ, DNM1, DNM1L, DNM1P46, DNM2, DNM3, DNMBP, DNMT1, DNMT3A, DNMT3B, DNPEP, DNPEP-AS1, DNPH1, DNTTIP1, DNTTIP2, DOC2A, DOC2B, DOCK1, DOCK10, DOCK11, DOCK2,
DOCK3, DOCK4, DOCK5, DOCK6, DOCK7, DOCK7-DT, DOCK8, DOCK9, DOHH, DOK1, DOK3, DOK4, DOK6, DOK7, DOLK, DOLPP1, DONSON, DOP1A, DOT1L, DOT1L-AS1, DPAGT1, DPCD, DPEP1, DPEP3, DPF1,
DPF3, DPH1, DPH2, DPH3, DPH5, DPH5-DT, DPH6, DPH6-DT, DPH7, DPM1, DPM2, DPP10, DPP10-AS1, DPP3, DPP4, DPP6, DPP7, DPP8, DPP9, DPY19L1, DPY19L2, DPY19L2P1, DPY19L2P2, DPY19L2P3, DPY19L3,
DPY19L3-DT, DPY19L4, DPY30, DPYD, DPYSL2, DPYSL3, DPYSL4, DPYSL5, DR1, DRAM1, DRAM2, DRAP1, DRAXIN, DRC1, DRC10, DRC12, DRC2, DRC3, DRC4, DRC5, DRC7, DRC8, DRC9, DRD1, DRD2,
DRD3, DRG1, DRG2, DRGX, DROSHA, DSC2, DSC3, DSCAML1, DSCC1, DSE, DSEL-AS1, DSG2, DSN1, DSP-AS1, DST, DSTN, DSTYK, DTD1, DTD2, DTL, DTNA, DTNB, DTNBP1, DTWD1, DTWD2,
DTX1, DTX2, DTX3, DTX3L, DTX4, DTYMK, DUBR, DUS1L, DUS2, DUS3L, DUS4L, DUSP1, DUSP10, DUSP11, DUSP12, DUSP13B, DUSP14, DUSP15, DUSP16, DUSP18, DUSP19, DUSP2, DUSP22, DUSP23, DUSP28,
DUSP3, DUSP4, DUSP5, DUSP6, DUSP7, DUSP8, DUSP9, DUT, DUT-AS1, DUX4L37, DVL1, DVL2, DVL3, DXO, DYDC1, DYDC2, DYM, DYNC1H1, DYNC1I1, DYNC1I2, DYNC1LI1, DYNC1LI2, DYNC1LI2-DT, DYNC2H1, DYNC2I1,
DYNC2I2, DYNC2LI1, DYNLL1, DYNLL2-DT, DYNLRB1, DYNLRB2, DYNLT1, DYNLT2, DYNLT2B, DYNLT3, DYNLT4, DYRK1A, DYRK1B, DYRK2, DYRK3, DYRK3-AS1, DYRK4, DYSF, DZANK1, DZIP1L, DZIP3, E2F1, E2F2, E2F3, E2F4,
E2F5, E2F6, E2F7, E2F8, E4F1, EAF1, EAF2, EAPP, EARS2, EBAG9, EBAG9P1, EBF1, EBF2, EBF3, EBF4, EBI3, EBLN3P, EBP, EBPL, ECD, ECE1, ECE2, ECEL1, ECEL1P2, ECH1,
ECHDC1, ECHDC2, ECHDC3, ECHS1, ECI1, ECI2, ECI2-DT, ECPAS, ECRG4, ECSIT, ECT2, EDA2R, EDARADD, EDC3, EDC4, EDEM1, EDEM2, EDEM3, EDF1, EDIL3, EDIL3-DT, EDN1, EDN2, EDNRB, EDRF1,
EDRF1-DT, EEA1, EED, EEF1A1, EEF1A1P23, EEF1A1P45, EEF1AKMT1, EEF1AKMT2, EEF1AKMT3, EEF1B2, EEF1D, EEF1E1, EEF1G, EEF2, EEF2K, EEF2KMT, EEFSEC, EEIG1, EEIG2, EEPD1, EFCAB11, EFCAB12, EFCAB13, EFCAB14, EFCAB5,
EFCAB7, EFCC1, EFEMP1, EFEMP2, EFHB, EFHC1, EFHD1, EFHD2, EFL1, EFNA1, EFNA2, EFNA3, EFNA4, EFNA4-EFNA3, EFNA5, EFNB2, EFR3A, EFR3B, EFTUD2, EGFL6, EGFL7, EGFL8, EGFLAM, EGFR, EGLN1,
EGLN2, EGLN3, EGR1, EGR2, EGR4, EHBP1, EHBP1-AS1, EHD1, EHD2, EHD3, EHD4, EHF, EHHADH, EHMT1, EHMT2, EI24, EID1, EID2, EID2B, EIF1, EIF1AD, EIF1AX, EIF1B, EIF1P4, EIF2A,
EIF2AK1, EIF2AK2, EIF2AK3, EIF2AK3-DT, EIF2AK4, EIF2B1, EIF2B2, EIF2B3, EIF2B4, EIF2B5, EIF2D, EIF2S1, EIF2S2, EIF2S3, EIF3A, EIF3B, EIF3D, EIF3F, EIF3G, EIF3H, EIF3J, EIF3J-DT, EIF3K, EIF3L, EIF3M,
EIF4A1, EIF4A2, EIF4A3, EIF4B, EIF4E, EIF4E1B, EIF4E2, EIF4E3, EIF4EBP2, EIF4ENIF1, EIF4G1, EIF4G2, EIF4G3, EIF4H, EIF5, EIF5A, EIF5A2, EIF5B, EIF6, EIPR1, ELAC1, ELAC2, ELAPOR1, ELAPOR2, ELAVL1,
ELAVL2, ELAVL3, ELAVL4, ELF1, ELF2, ELF3, ELF4, ELFN1-AS1, ELFN2, ELK1, ELK1P1, ELK3, ELK4, ELL, ELL2, ELL3, ELMO1, ELMO3, ELMOD1, ELMOD2, ELMOD3, ELN, ELOA, ELOA-AS1, ELOA2,
ELOB, ELOC, ELOVL1, ELOVL2, ELOVL2-AS1, ELOVL5, ELOVL6, ELOVL7, ELP1, ELP2, ELP3, ELP4, ELP5, ELP6, EMB, EMBP1, EMC1, EMC1-AS1, EMC10, EMC2, EMC3, EMC4, EMC6, EMC7, EMC8,
EMC9, EMD, EME2, EMG1, EMG1-1, EMID1, EMILIN2, EML1, EML2, EML2-AS1, EML3, EML4, EML5, EML6, EMP1, EMP2, EMSY, EMSY-DT, EMX1, EMX2, EMX2OS, EN1, EN2, EN2-DT, ENAH,
ENC1, ENDOD1, ENDOG, ENDOV, ENG, ENGASE, ENHO, ENKD1, ENKUR, ENO1, ENO1-AS1, ENO2, ENO3, ENO4, ENOPH1, ENOSF1, ENOX1, ENOX2, ENPP1, ENPP2, ENPP3, ENPP4, ENSG00000004866, ENSG00000063587, ENSG00000064489,
ENSG00000100101, ENSG00000105793, ENSG00000105889, ENSG00000106540, ENSG00000111671, ENSG00000111780, ENSG00000111850, ENSG00000112541, ENSG00000115239, ENSG00000118976, ENSG00000119812, ENSG00000120341, ENSG00000120709, ENSG00000124224, ENSG00000124593, ENSG00000125514, ENSG00000130703, ENSG00000132832, ENSG00000133961, ENSG00000137843, ENSG00000139323, ENSG00000140650, ENSG00000141858, ENSG00000141979, ENSG00000142539,
ENSG00000144455, ENSG00000144785, ENSG00000145075, ENSG00000145391, ENSG00000145979, ENSG00000148362, ENSG00000149443, ENSG00000149557, ENSG00000151067, ENSG00000151327, ENSG00000152926, ENSG00000154874, ENSG00000156273, ENSG00000158169, ENSG00000158747, ENSG00000159216, ENSG00000159239, ENSG00000159247, ENSG00000159712, ENSG00000162840, ENSG00000163156, ENSG00000163602, ENSG00000164053, ENSG00000164616, ENSG00000165121,
ENSG00000166272, ENSG00000166848, ENSG00000167774, ENSG00000167807, ENSG00000168852, ENSG00000169084, ENSG00000169093, ENSG00000170089, ENSG00000170688, ENSG00000170919, ENSG00000171570, ENSG00000171714, ENSG00000172014, ENSG00000172974, ENSG00000173366, ENSG00000174403, ENSG00000174840, ENSG00000175170, ENSG00000176124, ENSG00000176222, ENSG00000176243, ENSG00000176700, ENSG00000176882, ENSG00000176912, ENSG00000176933,
ENSG00000177173, ENSG00000177337, ENSG00000177418, ENSG00000177822, ENSG00000177855, ENSG00000178081, ENSG00000178082, ENSG00000178458, ENSG00000178636, ENSG00000178734, ENSG00000178882, ENSG00000179082, ENSG00000179101, ENSG00000179277, ENSG00000179342, ENSG00000179362, ENSG00000180015, ENSG00000180071, ENSG00000180385, ENSG00000180867, ENSG00000181101, ENSG00000181135, ENSG00000181222, ENSG00000181741, ENSG00000182057,
ENSG00000182257, ENSG00000182347, ENSG00000182621, ENSG00000182814, ENSG00000183148, ENSG00000183308, ENSG00000183586, ENSG00000183674, ENSG00000184012, ENSG00000184220, ENSG00000184414, ENSG00000185041, ENSG00000185168, ENSG00000186184, ENSG00000186301, ENSG00000186369, ENSG00000186448, ENSG00000186493, ENSG00000186854, ENSG00000188002, ENSG00000188086, ENSG00000188185, ENSG00000188223, ENSG00000188280, ENSG00000196096,
ENSG00000196295, ENSG00000196605, ENSG00000196741, ENSG00000196826, ENSG00000196951, ENSG00000197182, ENSG00000197536, ENSG00000197582, ENSG00000197912, ENSG00000197943, ENSG00000198211, ENSG00000198948, ENSG00000200084, ENSG00000202344, ENSG00000202360, ENSG00000203321, ENSG00000203414, ENSG00000203441, ENSG00000203497, ENSG00000203546, ENSG00000203706, ENSG00000203709, ENSG00000203761, ENSG00000203804, ENSG00000204053,
ENSG00000204055, ENSG00000204060, ENSG00000204121, ENSG00000204188, ENSG00000204434, ENSG00000204685, ENSG00000204791, ENSG00000204860, ENSG00000204894, ENSG00000205360, ENSG00000205361, ENSG00000205534, ENSG00000205716, ENSG00000205794, ENSG00000206120, ENSG00000206145, ENSG00000206417, ENSG00000206549, ENSG00000206828, ENSG00000211674, ENSG00000211676, ENSG00000211808, ENSG00000212127, ENSG00000212978, ENSG00000213018,
ENSG00000213160, ENSG00000213228, ENSG00000213355, ENSG00000213362, ENSG00000213409, ENSG00000213438, ENSG00000213455, ENSG00000213539, ENSG00000213642, ENSG00000213644, ENSG00000213783, ENSG00000213888, ENSG00000213904, ENSG00000213999, ENSG00000214077, ENSG00000214106, ENSG00000214132, ENSG00000214200, ENSG00000214289, ENSG00000214330, ENSG00000214347, ENSG00000214369, ENSG00000214559, ENSG00000214659, ENSG00000214826,
ENSG00000214867, ENSG00000214900, ENSG00000214999, ENSG00000215023, ENSG00000215067, ENSG00000215146, ENSG00000215154, ENSG00000215158, ENSG00000215177, ENSG00000215237, ENSG00000215296, ENSG00000215440, ENSG00000215447, ENSG00000215464, ENSG00000215493, ENSG00000215572, ENSG00000215790, ENSG00000215838, ENSG00000215864, ENSG00000215878, ENSG00000216307, ENSG00000216378, ENSG00000216523, ENSG00000216621, ENSG00000216775,
ENSG00000217643, ENSG00000217801, ENSG00000217862, ENSG00000217950, ENSG00000218027, ENSG00000218226, ENSG00000218676, ENSG00000219085, ENSG00000219681, ENSG00000219682, ENSG00000219891, ENSG00000220347, ENSG00000220378, ENSG00000220412, ENSG00000220804, ENSG00000220884, ENSG00000221514, ENSG00000221990, ENSG00000223282, ENSG00000223349, ENSG00000223398, ENSG00000223401, ENSG00000223458, ENSG00000223473, ENSG00000223475,
ENSG00000223478, ENSG00000223503, ENSG00000223508, ENSG00000223509, ENSG00000223559, ENSG00000223612, ENSG00000223635, ENSG00000223650, ENSG00000223653, ENSG00000223669, ENSG00000223714, ENSG00000223725, ENSG00000223734, ENSG00000223745, ENSG00000223749, ENSG00000223768, ENSG00000223797, ENSG00000223799, ENSG00000223804, ENSG00000223897, ENSG00000223920, ENSG00000223935, ENSG00000224032, ENSG00000224040, ENSG00000224043,
ENSG00000224063, ENSG00000224078, ENSG00000224086, ENSG00000224128, ENSG00000224157, ENSG00000224167, ENSG00000224277, ENSG00000224309, ENSG00000224311, ENSG00000224318, ENSG00000224321, ENSG00000224334, ENSG00000224337, ENSG00000224358, ENSG00000224366, ENSG00000224418, ENSG00000224441, ENSG00000224458, ENSG00000224466, ENSG00000224467, ENSG00000224505, ENSG00000224540, ENSG00000224555, ENSG00000224614, ENSG00000224616,
ENSG00000224637, ENSG00000224647, ENSG00000224666, ENSG00000224669, ENSG00000224671, ENSG00000224680, ENSG00000224713, ENSG00000224758, ENSG00000224786, ENSG00000224806, ENSG00000224856, ENSG00000224886, ENSG00000224888, ENSG00000224988, ENSG00000225011, ENSG00000225039, ENSG00000225046, ENSG00000225138, ENSG00000225173, ENSG00000225176, ENSG00000225194, ENSG00000225205, ENSG00000225216, ENSG00000225221, ENSG00000225264,
ENSG00000225293, ENSG00000225302, ENSG00000225336, ENSG00000225360, ENSG00000225398, ENSG00000225407, ENSG00000225413, ENSG00000225422, ENSG00000225446, ENSG00000225463, ENSG00000225506, ENSG00000225510, ENSG00000225511, ENSG00000225513, ENSG00000225675, ENSG00000225727, ENSG00000225730, ENSG00000225741, ENSG00000225746, ENSG00000225762, ENSG00000225774, ENSG00000225806, ENSG00000225813, ENSG00000225850, ENSG00000225871,
ENSG00000225880, ENSG00000225905, ENSG00000225914, ENSG00000225938, ENSG00000225969, ENSG00000225975, ENSG00000225976, ENSG00000225978, ENSG00000225979, ENSG00000225981, ENSG00000226040, ENSG00000226048, ENSG00000226054, ENSG00000226067, ENSG00000226074, ENSG00000226121, ENSG00000226133, ENSG00000226191, ENSG00000226193, ENSG00000226200, ENSG00000226212, ENSG00000226239, ENSG00000226268, ENSG00000226330, ENSG00000226386,
ENSG00000226419, ENSG00000226435, ENSG00000226445, ENSG00000226472, ENSG00000226553, ENSG00000226564, ENSG00000226592, ENSG00000226659, ENSG00000226668, ENSG00000226747, ENSG00000226803, ENSG00000226819, ENSG00000226822, ENSG00000226840, ENSG00000226853, ENSG00000226856, ENSG00000226864, ENSG00000226881, ENSG00000226886, ENSG00000226912, ENSG00000226933, ENSG00000226944, ENSG00000226945, ENSG00000226954, ENSG00000226964,
ENSG00000226968, ENSG00000226972, ENSG00000227008, ENSG00000227018, ENSG00000227036, ENSG00000227110, ENSG00000227120, ENSG00000227141, ENSG00000227175, ENSG00000227195, ENSG00000227201, ENSG00000227236, ENSG00000227248, ENSG00000227262, ENSG00000227295, ENSG00000227397, ENSG00000227398, ENSG00000227438, ENSG00000227482, ENSG00000227486, ENSG00000227487, ENSG00000227491, ENSG00000227492, ENSG00000227514, ENSG00000227540
